Human granulocytic ehrlichiosis
Homo sapiens, Enrichr library Rare Diseases GeneRIF Gene Lists

Set type: genes associated with a disease
Resource: https://www.ncbi.nlm.nih.gov/gene/about-generif

Genes (10):
CYBA, IL1B, SYK, SELL, NPC1, IL6, SELPLG, CYBB, TNF, ABL1
